GO term: actin filament severing activity
Species: Candida dubliniensis CD36
Database: Gene Ontology annotations
Description: Binding to an actin subunit and promoting its dissociation from an actin filament by a local change in actin subunit conformation and orientation, and severing of filaments.
Identifier: GO:0003789
Synonyms: actin depolymerizing activity
Parent terms: is a protein-containing complex destabilizing activity
Aspect: molecular function
Evidence codes: IEA electronic annotation

Genes annotated directly (1):
- COF1 (cofilin): enables, IEA
